PMC3178084__F2
Homo sapiens, Harmonizome dataset PFOCR Pathway Figure Associations 2024

Runx2-deficient cells exhibit suppression of genes by insulin at multiple stages of the signaling pathway (Pathway Figure Optical Character Recognition, )

Study: PMC3178084
Link: https://pfocr.wikipathways.org/figures/PMC3178084__F2.html
Set type: pathway
Association: protein-pathway associations extracted from figures in published literature
Measurement: association by literature curation

Genes (7):
- EBP (EBP cholestenol delta-isomerase)
- GRB2 (growth factor receptor bound protein 2)
- IGF1R (insulin like growth factor 1 receptor)
- LDLR (low density lipoprotein receptor)
- RUNX2 (RUNX family transcription factor 2)
- SOS1 (SOS Ras/Rac guanine nucleotide exchange factor 1)
- SREBF1 (sterol regulatory element binding transcription factor 1)
